Organism: Homo sapiens
Source: GenCC gene-disease validity submissions

Genes (2):
- ARSA (arylsulfatase A): definitive (autosomal recessive, Ambry Genetics); strong (autosomal recessive, Genomics England PanelApp); strong (autosomal recessive, Labcorp Genetics (formerly Invitae)) PMID:8962139 PMID:10477432; definitive (autosomal recessive, G2P) PMID:1353340 PMID:1670590; 2 more
- PSAP (prosaposin): supportive (autosomal recessive, Orphanet) PMID:24478108

Disease: metachromatic leukodystrophy, juvenile form
Identifier: MONDO:0009591
